# cellular response to staurosporine

Organism: Homo sapiens
Source: Gene Ontology annotations
Aspect: biological process
Evidence codes: IEA electronic annotation; IMP mutant phenotype

Any process that results in a change in state or activity of a cell (in terms of movement, secretion, enzyme production, gene expression, etc.) as a result of a staurosporine stimulus.

Genes annotated directly (5):
- CASP3 (caspase 3): involved in, IMP PMID:22253444; IEA
- CASP6 (caspase 6): involved in, IMP PMID:22253444; IEA
- CASP7 (caspase 7): involved in, IMP PMID:22253444
- MTRNR2L5 (MT-RNR2 like 5 (pseudogene)): involved in, IMP (part of response to staurosporine; causally upstream of negative regulation of mitochondrial membrane permeability involved in apoptotic process) PMID:19477263
- SLC34A1 (solute carrier family 34 member 1): involved in, IEA

Identifier: GO:0072734
Parent terms: is a cellular response to alkaloid; is a response to staurosporine
